Organism: Mus musculus
Source: MSigDB 2026.2.Mm, Mammalian Phenotype Ontology

Members (18):
- Smarcc1 (SWI/SNF related BAF chromatin remodeling complex subunit C1)
- Coq7 (demethyl-Q 7)
- Casp9 (caspase 9)
- Ankmy2 (ankyrin repeat and MYND domain containing 2)
- H2-Oa (histocompatibility 2, O region alpha locus)
- Vcl (vinculin)
- Brca1 (breast cancer 1, early onset)
- Mgat1 (mannoside acetylglucosaminyltransferase 1)
- Zic3 (zinc finger protein of the cerebellum 3)
- Brd2 (bromodomain containing 2)
- Apaf1 (apoptotic peptidase activating factor 1)
- Erbb3 (erb-b2 receptor tyrosine kinase 3)
- Mycn (Mycn proto-oncogene, bHLH transcription factor)
- Llgl1 (LLGL1 scribble cell polarity complex component)
- Msl1 (male specific lethal 1)
- Phgdh (3-phosphoglycerate dehydrogenase)
- Folr1 (folate receptor alpha)
- Mib1 (MIB E3 ubiquitin protein ligase 1)

Set: MP_ABNORMAL_EMBRYONIC_NEUROEPITHELIAL_LAYER_DIFFERENTIATION
abnormal or arrest of differentiation or patterning of the epithelial cell layer that lines the neural tube and develops into the nervous system and into the neural crest cells
Exact source: MP:0000786
